Relations of Homo sapiens RBMS1 in curated interaction databases, through Pathway Commons

RBMS1 interacts with AGO1 (BioGRID) [PMID 29395067, 33961781]; AGO2 (BioGRID) [PMID 29395067]; AGO3 (BioGRID) [PMID 29395067]; AKAP1 (BioGRID) [PMID 32877691, 34079125]; ALG13 (BioGRID) [PMID 29395067]; ANKRD17 (BioGRID) [PMID 29395067]; ATXN2 (BioGRID) [PMID 29395067]; ATXN2L (BioGRID) [PMID 29395067]; BICC1 (BioGRID) [PMID 29395067]; BMI1 (IntAct) [PMID 34316702]; BTRC (BioGRID) [PMID 36199071]; CAPRIN1 (BioGRID) [PMID 29395067]; CASC3 (BioGRID) [PMID 29395067]; CCL3 (BioGRID) [PMID 33961781]; CELF1 (BioGRID) [PMID 29395067]; CELF2 (BioGRID) [PMID 29395067]; CEP85 (BioGRID) [PMID 29395067]; CFTR (IntAct) [PMID 36012204]; CNOT1 (BioGRID) [PMID 29395067]; CNOT2 (BioGRID) [PMID 29395067]; CNOT3 (BioGRID) [PMID 29395067]; CNOT7 (BioGRID) [PMID 29395067]; CNOT9 (BioGRID) [PMID 29395067]; CPEB1 (IntAct/BioGRID) [PMID 35140242]; CPEB4 (BioGRID) [PMID 29395067].
RBMS1 interacts with DAP3 (BioGRID) [PMID 29395067]; DARS2 (BioGRID) [PMID 35831314]; DAZAP1 (BioGRID) [PMID 29395067]; DAZL (BioGRID) [PMID 29395067]; DCAF4 (BioGRID) [PMID 37689310]; DDX1 (BioGRID) [PMID 29395067]; DDX6 (BioGRID) [PMID 29395067]; DNM2 (BioGRID) [PMID 22939629]; DYRK2 (IntAct) [PMID 32707033]; DZIP3 (BioGRID) [PMID 29395067]; EIF4ENIF1 (BioGRID) [PMID 29395067]; ELAVL1 (BioGRID) [PMID 29395067]; ESR1 (IntAct/BioGRID) [PMID 31527615]; ESR2 (BioGRID) [PMID 29509190]; ESRP2 (BioGRID) [PMID 29395067]; FAM120A (BioGRID) [PMID 29395067]; FAM120C (BioGRID) [PMID 29395067]; FAM136A (IntAct/BioGRID) [PMID 28514442, 33961781]; FAM98A (BioGRID) [PMID 29395067]; FBRSL1 (BioGRID) [PMID 29395067]; FGF8 (IntAct/BioGRID) [PMID 28514442]; FHL2 (BioGRID) [PMID 33961781]; FHL3 (IntAct/BioGRID) [PMID 26186194, 28514442]; FMR1 (BioGRID) [PMID 29395067]; FNDC3A (BioGRID) [PMID 29395067].
RBMS1 interacts with FNDC3B (BioGRID) [PMID 29395067]; FOXA1 (BioGRID) [PMID 30572598]; FUBP3 (BioGRID) [PMID 29395067]; FUCA1 (BioGRID) [PMID 35831314]; FXR1 (BioGRID) [PMID 29395067]; FXR2 (BioGRID) [PMID 29395067]; G3BP1 (BioGRID) [PMID 26777405, 29395067]; G3BP2 (BioGRID) [PMID 29395067]; GRK5 (BioGRID) [PMID 22952844]; GRSF1 (BioGRID) [PMID 32877691]; H1-1 (IntAct/BioGRID) [PMID 26186194, 28514442, 33961781]; H1-4 (IntAct/BioGRID) [PMID 28514442, 33961781]; HDLBP (BioGRID) [PMID 36244648]; HELZ (BioGRID) [PMID 29395067]; HLTF (BioGRID) [PMID 29395067]; HNRNPA1 (IntAct/BioGRID) [PMID 26186194, 28514442]; HNRNPA3 (BioGRID) [PMID 29395067]; HNRNPH1 (BioGRID) [PMID 26760575]; HNRNPR (BioGRID) [PMID 29395067]; HNRNPUL1 (BioGRID) [PMID 29395067]; HTRA4 (IntAct/BioGRID) [PMID 28514442]; IGF2BP1 (BioGRID) [PMID 29395067]; IGF2BP2 (BioGRID) [PMID 29395067]; IGF2BP3 (BioGRID) [PMID 29395067]; LARP4 (BioGRID) [PMID 29395067].
RBMS1 interacts with LARP4B (BioGRID) [PMID 29395067]; LARP7 (BioGRID) [PMID 29845934]; LPXN (IntAct/BioGRID) [PMID 28514442, 33961781]; LSM12 (BioGRID) [PMID 29395067]; LSM14A (BioGRID) [PMID 29395067]; MAFB (BioGRID) [PMID 31822558]; MAGED1 (BioGRID) [PMID 29395067]; MBNL2 (BioGRID) [PMID 29395067]; MCRIP1 (BioGRID) [PMID 29395067]; MCRIP2 (BioGRID) [PMID 29395067]; MEX3A (BioGRID) [PMID 29395067]; MEX3B (BioGRID) [PMID 29395067]; MEX3D (BioGRID) [PMID 29395067]; MIR16-2 (BioGRID) [PMID 28431233]; MIR205 (BioGRID) [PMID 28431233]; MIR29A (BioGRID) [PMID 28431233]; MIR92A2 (BioGRID) [PMID 28431233]; MIR93 (BioGRID) [PMID 28431233]; MIRLET7G (BioGRID) [PMID 28431233]; MKRN2 (BioGRID) [PMID 29395067]; MOV10 (BioGRID) [PMID 29395067]; MRPL53 (BioGRID) [PMID 22939629]; MRPS23 (BioGRID) [PMID 29395067]; MRPS27 (BioGRID) [PMID 29395067]; MRPS7 (BioGRID) [PMID 29395067].
RBMS1 interacts with MRRF (BioGRID) [PMID 22939629]; MSI1 (BioGRID) [PMID 29395067]; MSI2 (BioGRID) [PMID 29395067]; MYC (BioGRID) [PMID 35013218]; MYCN (BioGRID) [PMID 35013218]; N4BP2 (BioGRID) [PMID 29395067]; NABP2 (BioGRID) [PMID 22939629]; NBEAL2 (IntAct) [PMID 29187380]; NBR1 (BioGRID) [PMID 33226137]; NDUFA7 (BioGRID) [PMID 22939629]; OGT (BioGRID) [PMID 32994395]; OTUD4 (BioGRID) [PMID 29395067]; PABPC1 (BioGRID) [PMID 29395067]; PABPC4 (BioGRID) [PMID 29395067]; PAN3 (BioGRID) [PMID 29395067]; PARP12 (BioGRID) [PMID 29395067]; PATL1 (BioGRID) [PMID 29395067]; PEG10 (BioGRID) [PMID 29395067]; PHB1 (BioGRID) [PMID 27025967]; POLA1 (BioGRID/HPRD) [PMID 10869558]; PPIB (BioGRID) [PMID 22939629]; PPIF (BioGRID) [PMID 22939629]; PQBP1 (BioGRID) [PMID 22939629]; PRR3 (BioGRID) [PMID 33961781]; PRRC2A (BioGRID) [PMID 29395067].
RBMS1 interacts with PRRC2B (BioGRID) [PMID 29395067]; PRRC2C (BioGRID) [PMID 29395067]; PTBP3 (IntAct/BioGRID) [PMID 22575643, 29395067]; PTCD3 (BioGRID) [PMID 29395067]; PUM1 (BioGRID) [PMID 29395067]; PUM2 (BioGRID) [PMID 29395067]; QKI (BioGRID) [PMID 29395067]; R3HDM1 (BioGRID) [PMID 29395067]; R3HDM2 (BioGRID) [PMID 29395067]; RAF1 (BioGRID) [PMID 36244648]; RANBP9 (BioGRID) [PMID 35833506]; RAVER1 (BioGRID) [PMID 29395067]; RBFOX2 (IntAct/BioGRID) [PMID 26186194, 28514442, 33961781]; RBM47 (BioGRID) [PMID 29395067]; RBMS2 (BioGRID) [PMID 29395067, 33961781]; RC3H1 (BioGRID) [PMID 29395067, 30209976]; RC3H2 (BioGRID) [PMID 29395067, 30209976]; RFX5 (BioGRID) [PMID 22939629]; RIDA (BioGRID) [PMID 22939629]; RNF214 (BioGRID) [PMID 29395067]; RPA2 (BioGRID) [PMID 29395067]; RPL38 (BioGRID) [PMID 22939629]; RPS19 (BioGRID) [PMID 22939629]; RPS20 (BioGRID) [PMID 34079125]; RRBP1 (BioGRID) [PMID 22939629].
RBMS1 interacts with RRS1 (IntAct/BioGRID) [PMID 28514442, 33961781]; RTCB (BioGRID) [PMID 29395067]; RTRAF (BioGRID) [PMID 29395067]; RYBP (IntAct) [PMID 34316702]; SARNP (BioGRID) [PMID 22939629]; SBDS (BioGRID) [PMID 22939629]; SCP2 (BioGRID) [PMID 22939629]; SECISBP2 (BioGRID) [PMID 29395067]; SECISBP2L (BioGRID) [PMID 29395067]; SERBP1 (BioGRID) [PMID 34079125]; SERPINB2 (BioGRID) [PMID 35831314]; SF1 (IntAct) [PMID 26420826]; SMAD9 (IntAct/BioGRID) [PMID 27173435]; SMAP2 (IntAct/BioGRID) [PMID 27173435, 29395067]; SMG5 (BioGRID) [PMID 29395067]; SMG7 (BioGRID) [PMID 29395067]; SNRNP70 (BioGRID) [PMID 29802200]; SNRPC (BioGRID) [PMID 22939629]; SNX3 (BioGRID) [PMID 22939629]; SOX2 (BioGRID) [PMID 34732716]; SRPRB (BioGRID) [PMID 22939629]; SRSF3 (BioGRID) [PMID 33961781]; STAU1 (BioGRID) [PMID 36232890]; STAU2 (BioGRID) [PMID 29395067]; STX7 (BioGRID) [PMID 22939629].
RBMS1 interacts with SUGP1 (BioGRID) [PMID 22939629]; SYNCRIP (BioGRID) [PMID 29395067]; TDRD3 (BioGRID) [PMID 29395067]; TFCP2 (IntAct/BioGRID) [PMID 25416956]; TIAL1 (BioGRID) [PMID 29395067]; TIMM44 (BioGRID) [PMID 22939629]; TNRC6A (BioGRID) [PMID 29395067]; TNRC6B (BioGRID) [PMID 29395067]; TOP3B (BioGRID) [PMID 29395067]; TRA2B (BioGRID) [PMID 29395067]; TRIM50 (BioGRID) [PMID 28431233]; TUT4 (BioGRID) [PMID 29395067]; UBAP2 (BioGRID) [PMID 29395067]; UBAP2L (BioGRID) [PMID 29395067]; UBE2I (BioGRID) [PMID 22939629]; UBQLN1 (BioGRID) [PMID 22939629]; UBQLN2 (BioGRID) [PMID 35831314]; UNK (BioGRID) [PMID 29395067]; UPF1 (BioGRID) [PMID 29395067]; XPO1 (BioGRID) [PMID 26673895]; XRN1 (BioGRID) [PMID 29395067]; YTHDF1 (BioGRID) [PMID 29395067]; YTHDF2 (BioGRID) [PMID 29395067]; YTHDF3 (BioGRID) [PMID 29395067]; ZC3H11A (BioGRID) [PMID 22939629].
RBMS1 interacts with ZC3H7A (BioGRID) [PMID 29395067]; ZC3HAV1 (BioGRID) [PMID 29395067]; ZCCHC3 (BioGRID) [PMID 29395067]; ZFP36 (BioGRID) [PMID 29395067]; ZNF143 (IntAct/BioGRID) [PMID 27173435]; ZRANB1 (BioGRID) [PMID 35944360].